Organism: Mus musculus
Source: Mouse Genome Informatics, Mammalian Phenotype annotations of single-gene genotypes

Genes whose perturbation gives this phenotype (7):
- Csmd3 (CUB and Sushi multiple domains 3): Csmd3<em1Yawa>/Csmd3<em1Yawa> PMID:35245678
- Foxo6 (forkhead box O6): Foxo6<tm1Abru>/Foxo6<tm1Abru> PMID:23222102
- Inka2 (inka box actin regulator 2): Inka2<tm1b(KOMP)Wtsi>/Inka2<tm1b(KOMP)Wtsi> PMID:36301793
- Ip6k3 (inositol hexaphosphate kinase 3): Ip6k3<tm1.1Snyd>/Ip6k3<tm1.1Snyd> PMID:26245967
- Rnf112 (ring finger protein 112): Rnf112<tm1(KOMP)Vlcg>/Rnf112<tm1(KOMP)Vlcg> PMID:26212327
- Supt16 (SPT16, facilitates chromatin remodeling subunit): Supt16<em1Hguo>/Supt16<+> PMID:36226587
- Vcp (valosin containing protein): Vcp<tm1.1Hiok>/Vcp<+> PMID:34130995

Phenotype: decreased dendritic spine number
fewer than the expected number of spines on a given dendrite
Identifier: MP:0021018
Synonyms: decreased dendrite branch number; reduced dendritic spine number
Parent terms: is a abnormal dendritic spine number
